GO term: anthranilate synthase activity
Species: Aspergillus nidulans FGSC A4
Database: Gene Ontology annotations
Description: Catalysis of the reaction: chorismate + L-glutamine = anthranilate + pyruvate + L-glutamate.
Identifier: GO:0004049
Parent terms: is a oxo-acid-lyase activity
Aspect: molecular function
Evidence codes: IBA biological aspect of ancestor; IEA electronic annotation

Genes annotated directly (2):
- trpC (bifunctional anthranilate synthase/indole-3-glycerol-phosphate synthase): contributes to, IBA | enables, IEA
- trpE (anthranilate synthase TRP2): enables, IEA
